GO0032436 positive regulation of proteasomal ubiquitin dependent protein catabolic process
Homo sapiens, miEAA, miRWalk GO mature

microRNAs (83):
hsa-let-7b-5p hsa-miR-100-5p hsa-miR-103a-3p hsa-miR-106b-5p hsa-miR-10a-5p hsa-miR-1180-3p hsa-miR-122-5p hsa-miR-1226-3p hsa-miR-124-3p hsa-miR-125b-5p hsa-miR-1260b hsa-miR-1296-5p hsa-miR-1297 hsa-miR-1301-3p hsa-miR-132-3p hsa-miR-143-3p hsa-miR-145-5p hsa-miR-149-3p hsa-miR-149-5p hsa-miR-155-5p hsa-miR-15b-5p hsa-miR-16-5p hsa-miR-17-5p hsa-miR-183-5p hsa-miR-185-5p
hsa-miR-186-5p hsa-miR-18a-3p hsa-miR-18a-5p hsa-miR-18b-5p hsa-miR-192-5p hsa-miR-193b-3p hsa-miR-196a-5p hsa-miR-196b-5p hsa-miR-205-5p hsa-miR-21-5p hsa-miR-214-3p hsa-miR-215-5p hsa-miR-216a-5p hsa-miR-217-5p hsa-miR-222-3p hsa-miR-23b-3p hsa-miR-25-3p hsa-miR-26b-5p hsa-miR-296-3p hsa-miR-29b-3p hsa-miR-302a-3p hsa-miR-302b-3p hsa-miR-302c-3p hsa-miR-302d-3p hsa-miR-30a-5p
hsa-miR-30c-2-3p hsa-miR-30c-5p hsa-miR-32-5p hsa-miR-320a-3p hsa-miR-320c hsa-miR-324-3p hsa-miR-324-5p hsa-miR-335-5p hsa-miR-361-3p hsa-miR-361-5p hsa-miR-378a-3p hsa-miR-3929 hsa-miR-425-5p hsa-miR-451a hsa-miR-455-3p hsa-miR-484 hsa-miR-504-5p hsa-miR-511-5p hsa-miR-562 hsa-miR-590-3p hsa-miR-605-5p hsa-miR-7-5p hsa-miR-744-5p hsa-miR-769-3p hsa-miR-874-3p
hsa-miR-877-3p hsa-miR-877-5p hsa-miR-9-5p hsa-miR-92a-1-5p hsa-miR-92a-3p hsa-miR-935 hsa-miR-98-5p hsa-miR-99a-5p
